Organism: Nakaseomyces glabratus CBS 138
Source: Candida Genome Database phenotype annotations

Genes whose perturbation gives this phenotype (3):
- FKS1 (1,3-beta-D-glucan synthase): null, haploid, classical genetics PMID:40525410
- VPS34 (phosphatidylinositol 3-kinase VPS34): null, haploid, classical genetics, fails to internalize transporters from the PM upon iron excess PMID:37490387
- GEM1 (ERMES complex Ca(2+)-binding regulatory GTPase GEM1): reduction of function, haploid, classical genetics, mutant protein partially deficient in colocalization with Mdm34p in the ERMES complex PMID:36836353; reduction of function, haploid, classical genetics, point mutation partially inhibits colocalization with Mdm34p as part of the ERMES complex PMID:36836353

Phenotype: protein/peptide distribution: abnormal
The location(s) where the specified protein is found within the cell.
